RNA polymerase II general transcription initiation factor activity
Xenopus tropicalis, Gene Ontology annotations

A general transcription initiation factor activity that contributes to transcription start site selection and transcription initiation of genes transcribed by RNA polymerase II. The general transcription factors for RNA polymerase II include TFIIB, TFIID, TFIIE, TFIIF, TFIIH and TATA-binding protein (TBP). In most species, RNA polymerase II transcribes all messenger RNAs (mRNAs), most untranslated regulatory RNAs, the majority of the snoRNAs, four of the five snRNAs (U1, U2, U4, and U5), and other small noncoding RNAs. For some small RNAs there is variability between species as to whether it is transcribed by RNA polymerase II or RNA polymerase III. However there are also rare exceptions, such as Trypanosoma brucei, where RNA polymerase I transcribes certain mRNAs in addition to its normal role in rRNA transcription.

Identifier: GO:0016251
Synonyms: basal RNA polymerase II transcription factor activity; general RNA polymerase II transcription factor activity; GTF2 activity
Parent terms: is a general transcription initiation factor activity
Aspect: molecular function
Evidence codes: IBA biological aspect of ancestor; IEA electronic annotation

Genes annotated directly (4):
- snapc2 (small nuclear RNA activating complex polypeptide 2): enables, IEA
- taf1 (TATA-box binding protein associated factor 1): enables, IEA; IBA
- taf6 (TATA-box binding protein associated factor 6): enables, IEA | contributes to, IBA
- taf6l (TATA-box binding protein associated factor 6 like): enables, IEA

Genes annotated directly: enables, IBA (8):
- brf2 (BRF2 general transcription factor IIIB subunit)
- dr1 (down-regulator of transcription 1)
- drap1 (DR1-associated protein 1 (negative cofactor 2 alpha))
- gtf2a2 (general transcription factor IIA 2)
- gtf2b (general transcription factor 2B)
- gtf2e2 (general transcription factor IIE subunit 2)
- gtf2f1 (general transcription factor IIF subunit 1)
- tbpl2 (TATA-box binding protein like 2)

Genes annotated directly: contributes to, IBA (8):
taf10 taf11 taf2 taf4 taf4b taf5 taf7L taf9b
